# Chorioretinal dysplasia

Organism: Homo sapiens
Source: Human Phenotype Ontology gene annotations

Abnormal development of the choroid and retina.

Genes with this phenotype in their diseases (21):
- B3GALNT2 (beta-1,3-N-acetylgalactosaminyltransferase 2): Walker-Warburg syndrome (ORPHA:899, very frequent)
- B4GAT1 (beta-1,4-glucuronyltransferase 1): Walker-Warburg syndrome (ORPHA:899, very frequent)
- COL4A1 (collagen type IV alpha 1 chain): Walker-Warburg syndrome (ORPHA:899, very frequent)
- COX7B (cytochrome c oxidase subunit 7B): Microphthalmia with linear skin defects syndrome (ORPHA:2556, occasional)
- CRPPA (CDP-L-ribitol pyrophosphorylase A): Walker-Warburg syndrome (ORPHA:899, very frequent)
- DAG1 (dystroglycan 1): Walker-Warburg syndrome (ORPHA:899, very frequent)
- FKRP (fukutin related protein): Walker-Warburg syndrome (ORPHA:899, very frequent)
- FKTN (fukutin): Walker-Warburg syndrome (ORPHA:899, very frequent)
- HCCS (holocytochrome c synthase): Microphthalmia with linear skin defects syndrome (ORPHA:2556, occasional)
- KIF11 (kinesin family member 11): Microcephaly-chorioretinopathy-lymphedema syndrome (ORPHA:2526, occasional); microcephaly with or without chorioretinopathy, lymphedema, or impaired intellectual development (OMIM:152950, 11/27)
- LARGE1 (LARGE xylosyl- and glucuronyltransferase 1): Walker-Warburg syndrome (ORPHA:899, very frequent)
- NDUFB11 (NADH:ubiquinone oxidoreductase subunit B11): Microphthalmia with linear skin defects syndrome (ORPHA:2556, occasional)
- OCRL (OCRL inositol polyphosphate-5-phosphatase): Oculocerebrorenal syndrome of Lowe (ORPHA:534, occasional)
- POMGNT1 (protein O-linked mannose N-acetylglucosaminyltransferase 1 (beta 1,2-)): Walker-Warburg syndrome (ORPHA:899, very frequent)
- POMGNT2 (protein O-linked mannose N-acetylglucosaminyltransferase 2 (beta 1,4-)): Walker-Warburg syndrome (ORPHA:899, very frequent)
- POMK (protein O-mannose kinase): Walker-Warburg syndrome (ORPHA:899, very frequent)
- POMT1 (protein O-mannosyltransferase 1): Walker-Warburg syndrome (ORPHA:899, very frequent)
- POMT2 (protein O-mannosyltransferase 2): Walker-Warburg syndrome (ORPHA:899, very frequent)
- RXYLT1 (ribitol xylosyltransferase 1): Walker-Warburg syndrome (ORPHA:899, very frequent)
- TUBGCP4 (tubulin gamma complex component 4): microcephaly and chorioretinopathy 3 (OMIM:616335)
- TUBGCP6 (tubulin gamma complex component 6): microcephaly and chorioretinopathy 1 (OMIM:251270)

Identifier: HP:0007731
Parent terms: is a Abnormal chorioretinal morphology
